Organism: Homo sapiens
Source: ChEA3 tissue library, cervix
Content: genes co-expressed with the factor in samples of this tissue

Co-expressed genes (300):
GUCY1A2, LRRC4B, RP11-1281K21.1, RP11-231C18.3, HOXB3, IGKV1-27, ROBO4, VWF, FAM30B, IGKV2-30, IGKC, GRIK3, KLK12, RPL23AP64, FLT4, CTSG, AC090774.2, TP53TG3, NRXN2, RP1-152L7.5, IGKV1D-8, CYP4F22, BP-2189O9.2, IGKV1-16, IGKV1-33,
IGLJ2, HOXB4, KCNJ4, TMEM132C, RP11-146E13.5, AQP4, IGKV1-9, IQCH, IGKV2-40, MYH11, WSCD2, IGKV2D-29, ENHO, TET1, AC097374.2, SLIT3, IGKV2D-28, OR52U1P, LMCD1, SCN9A, PGR, NOS2, RGS5, LTF, NOS3,
GJA4, PI16, ADAMTS9, RP11-550I24.3, SEPTIN14P19, NDRG2, IGKV2D-24, OR7E158P, RP11-611O2.3, XX-CR54.1, CCL14, RP11-241F15.7, APOD, RAB6C-AS1, ADGRF5, CXXC4, CBLN4, ANKRD18CP, FHL5, IGKV1-5, SLC5A8, RP11-419C5.2, ANKRD20A17P, VSTM2A, NUDT3,
CTD-2302A16.2, RP11-344E13.1, IGHV3-66, GNRHR, KLRA1P, NFATC3, ITGA9, SNRPCP3, PCGF3, IGKJ5, TSTD3P, TRPV5, TSPAN33, ACTG2, PLA2G4E, ZNF512, FREM1, HERC2P4, IGF2, RAB28P5, EDN3, USP17L1, OR6E1P, NRG2, NKD1,
DIP2C-AS1, IGHG4, RGS6, RP11-1280N14.3, MFAP3L, IGKV1-6, TBC1D14, PRICKLE1, TP53TG3D, AC079781.7, TPSD1, TRBV11-1, AC007327.6, GLUD1P3, NRXN1, TPTEP1, SCGB3A1, CYP4F12, HMGN2P28, CLCP1, RP13-726E6.2, RP11-553K23.2, AF011889.5, RP5-1059H15.1, CLRN1,
PDZRN4, CLCA1, IGKV3-11, KRT13, SELENON, TRGV5P, KCNIP4, PLVAP, TEX21P, RP11-145E5.5, IGKV3D-15, AC010547.9, RP4-665N4.4, SEMA6A, RP11-124L9.6, NUPR2, RP11-215A19.2, KCNA5, KRT6C, CH17-13I23.3, RP11-184J23.2, ADAMTS19, CLCA4, CYP4A27P, MYADM,
UBE2L4, RP11-478C6.2, SCAMP1, CSNK1G1, ANKRD20A9P, RP11-504P24.3, SUGT1, PCBP2P1, OR7E28P, RP4-533D7.3, AP005242.1, GASK1A, RP11-702H23.2, TRGV2, NBPF26, ALDH3B2, CYP4F23P, RP11-294C11.1, CH17-212P11.5, CILP, VN1R37P, MED28P7, SIGLEC16, ETDB, ASNSP3,
CPSF1P1, BRWD1P2, CYP4A26P, AC171558.1, GFRA2, CFAP47, RP11-1221G12.2, TIE1, FAM90A24, AC090954.5, BCRP1, IL21, RP11-131M6.1, ERICH6, OR2A4, NEURL1B, AC073135.8, CICP6, AL365273.1, RPL32P1, RP11-474N8.9, ARSLP1, OR2A20P, KCNJ10, IGKV1-17,
SAA4, RP11-244K5.6, SMIM10L2A, UBXN8, RP11-323I15.3, IGKJ3, RTL1, ZNF550, OR7E46P, SLC5A1, RP11-10G12.2, RHOXF1P1, RP11-586K12.13, PRICKLE2, DES, SIGLEC22P, OR6F1, CSPG4P10, KRT78, ENPP7P3, ETNK2, PPP1R2P6, PAX9, GXYLT1P4, EEF1DP7,
OR4N2, CDR1, WEE2, KRT18P12, FAM187B2P, RP11-402G3.3, TNNI3K, CTXN2, AC018735.1, RP11-119H12.5, RP1-172N19.1, OR1D3P, CD27, HMGN2P27, AGAP9, IGKJ4, RP11-672F9.1, SHISA6, ZPR1P1, RP11-64D22.5, VENTXP7, OR52H2P, STARD5, SLC6A21P, BP-21264C1.1,
OR7E140P, RP11-440I14.4, RP13-228J13.10, OR51K1P, LRRC7, FAM91A3P, RP11-50E11.2, AGAP10P, AC244489.1, DSG1, RP11-236F9.2, KRT18P60, NBPF7P, ANKRD20A18P, KRT1, XKR7, DPPA2P4, PPP1R2B, PDPK1, GLUD1P2, STAB2, HMGN2P35, RP13-210D15.9, TFF3, CYP2G1P,
RP11-401E9.3, CCDC196, GCSHP3, DRC11L, MBL3P, CTD-2547E10.6, RP11-368M16.7, RIMBP2, RPS3AP34, OR5BK1P, RP11-690I21.3, XXBAC-BPG32J3.20, TRBV11-3, PKHD1L1, SEC16B, SFTA2, RP11-113D6.10, TDH, AC007875.2, LA16C-60H5.7, SLC22A31, FAM90A12, RP11-403I13.4, RP11-340E6.1, GLUD1P6

Transcription factor: ZNF648 (zinc finger protein 648)
